Organism: Canis lupus familiaris
Source: Gene Ontology annotations
Aspect: biological process
Evidence codes: IEA electronic annotation

Genes annotated directly (2):
- CX3CR1 (C-X3-C motif chemokine receptor 1): involved in, IEA
- TYROBP (transmembrane immune signaling adaptor TYROBP): involved in, IEA

GO term: microglial cell activation involved in immune response
The change in morphology and behavior of a microglial cell resulting from exposure to a cytokine, chemokine, cellular ligand, or soluble factor, leading to the initiation or perpetuation of an immune response.
Identifier: GO:0002282
Parent terms: is a microglial cell activation; is a macrophage activation involved in immune response
